Organism: Mus musculus
Source: Alliance of Genome Resources disease annotations
Evidence codes: IEA electronic annotation

Associated genes (1):
- Pomt1 (protein-O-mannosyltransferase 1): implicated via orthology, IEA based on POMT1 (Hsa), rt (Dme)

Disease: congenital muscular dystrophy-dystroglycanopathy type A1
A congenital muscular dystrophy-dystroglycanopathy type A that has material basis in homozygous or compound heterozygous mutation in POMT1 on 9q34.13.
Identifier: DOID:0111237
Synonyms: cerebroocular dysplasia-muscular dystrophy syndrome; COD-MD syndrome; congenital muscular dystrophy dystroglycanopathy with brain and eye anomalies, type A1; HARD syndrome; hydrocephalus, agyria, and retinal dysplasia; MDDGA1
Parent terms: is a congenital muscular dystrophy-dystroglycanopathy type A
